FAM193B (Homo sapiens): relations recorded in MSigDB transcription factor motif sets

FAM193B has its expression controlled by ESR1; ESRRA; LEF1; LHX3; MEIS1; NF1; NKX2-1; REPIN1; RORA; TCF3; VSX1; YY1; ZEB1.